Phenotype: Decreased circulating renin concentration
Species: Homo sapiens
Database: Human Phenotype Ontology gene annotations
Description: An decreased level of renin in the blood.
Identifier: HP:0003351
Synonyms: Decreased circulating renin level; Decreased plasma renin activity; Low plasma renin activity; Suppressed plasma renin activity
Parent terms: is a Abnormal circulating renin concentration

Genes with this phenotype in their diseases (15):
- AVPR2 (arginine vasopressin receptor 2): nephrogenic syndrome of inappropriate antidiuresis (OMIM:300539, 2/2)
- CACNA1D (calcium voltage-gated channel subunit alpha1 D): aldosterone-producing adenoma with seizures and neurological abnormalities (OMIM:615474, 2/2)
- CYP11B1 (cytochrome P450 family 11 subfamily B member 1): congenital adrenal hyperplasia due to 11-beta-hydroxylase deficiency (OMIM:202010, 5/6); glucocorticoid-remediable aldosteronism (OMIM:103900); Congenital adrenal hyperplasia due to 11-beta-hydroxylase deficiency (ORPHA:90795, very frequent); 1 more
- CYP11B2 (cytochrome P450 family 11 subfamily B member 2): Familial hyperaldosteronism type I (ORPHA:403, very frequent)
- CYP17A1 (cytochrome P450 family 17 subfamily A member 1): Congenital adrenal hyperplasia due to 17-alpha-hydroxylase deficiency (ORPHA:90793, frequent)
- H6PD (hexose-6-phosphate dehydrogenase/glucose 1-dehydrogenase): Hyperandrogenism due to cortisone reductase deficiency (ORPHA:168588, occasional)
- HSD11B1 (hydroxysteroid 11-beta dehydrogenase 1): Hyperandrogenism due to cortisone reductase deficiency (ORPHA:168588, occasional)
- HSD11B2 (hydroxysteroid 11-beta dehydrogenase 2): Apparent mineralocorticoid excess (ORPHA:320, very frequent); apparent mineralocorticoid excess (OMIM:218030)
- KCNJ5 (potassium inwardly rectifying channel subfamily J member 5): familial hyperaldosteronism type III (OMIM:613677, 13/13)
- NR3C2 (nuclear receptor subfamily 3 group C member 2): pseudohyperaldosteronism type 2 (OMIM:605115)
- POR (cytochrome p450 oxidoreductase): Antley-Bixler syndrome with genital anomalies and disordered steroidogenesis (OMIM:201750, 1/3)
- SCNN1A (sodium channel epithelial 1 subunit alpha): Liddle syndrome 3 (OMIM:618126, 2/2)
- SCNN1B (sodium channel epithelial 1 subunit beta): Liddle syndrome 1 (OMIM:177200, 3/3)
- SCNN1G (sodium channel epithelial 1 subunit gamma): Liddle syndrome 2 (OMIM:618114, 7/7)
- WNK1 (WNK lysine deficient protein kinase 1): pseudohypoaldosteronism type 2C (OMIM:614492, 10/10)
